# smooth muscle hyperplasia (GO:0014806)

Organism: Homo sapiens
Source: miEAA, GO Annotations indirect mature

microRNAs (51):
- hsa-miR-1-3p
- hsa-miR-122-5p
- hsa-miR-124-3p
- hsa-miR-128-3p
- hsa-miR-1291
- hsa-miR-148b-3p
- hsa-miR-155-5p
- hsa-miR-16-5p
- hsa-miR-196a-5p
- hsa-miR-200c-3p
- hsa-miR-216a-3p
- hsa-miR-218-5p
- hsa-miR-24-3p
- hsa-miR-26b-5p
- hsa-miR-3126-5p
- hsa-miR-3135b
- hsa-miR-3180-5p
- hsa-miR-335-3p
- hsa-miR-335-5p
- hsa-miR-3612
- hsa-miR-3652
- hsa-miR-3667-3p
- hsa-miR-3681-3p
- hsa-miR-4430
- hsa-miR-4443
- hsa-miR-4446-3p
- hsa-miR-4448
- hsa-miR-4492
- hsa-miR-4498
- hsa-miR-4691-5p
- hsa-miR-4721
- hsa-miR-5001-5p
- hsa-miR-5008-5p
- hsa-miR-5193
- hsa-miR-520a-5p
- hsa-miR-525-5p
- hsa-miR-543
- hsa-miR-5590-5p
- hsa-miR-650
- hsa-miR-660-3p
- hsa-miR-6734-3p
- hsa-miR-6749-3p
- hsa-miR-6758-5p
- hsa-miR-6775-3p
- hsa-miR-6792-3p
- hsa-miR-6856-5p
- hsa-miR-6873-5p
- hsa-miR-6875-5p
- hsa-miR-762
- hsa-miR-7845-5p
- hsa-miR-7976
